microRNA set: UAUUGCU
Species: Mus musculus
Database: miEAA, miRBase Seed family mature

microRNAs (1):
mmu-miR-137-3p
